Organism: Mus musculus
Source: miEAA, miRTarBase mature

microRNAs (4):
mmu-miR-344d-3p, mmu-miR-344e-3p, mmu-miR-410-3p, mmu-miR-511-3p

microRNA set: Folh1
